Organism: Homo sapiens
Source: DSigDB
Evidence: Therapeutic Target Database

Inhibitor (15):
- CA4 (carbonic anhydrase 4)
- CA14 (carbonic anhydrase 14)
- MMP9 (matrix metallopeptidase 9)
- MMP13 (matrix metallopeptidase 13)
- CA9 (carbonic anhydrase 9)
- XDH (xanthine dehydrogenase)
- NOS2 (nitric oxide synthase 2)
- DNMT3B (DNA methyltransferase 3 beta)
- PTGS1 (prostaglandin-endoperoxide synthase 1)
- CYP3A4 (cytochrome P450 family 3 subfamily A member 4)
- CA2 (carbonic anhydrase 2)
- CA1 (carbonic anhydrase 1)
- APP (amyloid beta precursor protein)
- CA12 (carbonic anhydrase 12)
- CA6 (carbonic anhydrase 6)

Compound: curcumin
